decreased gonadotropin-releasing hormone neuron number
Mus musculus, Mouse Genome Informatics, Mammalian Phenotype annotations of single-gene genotypes

reduction in the number of the neuroendocrine cells that secrete gonadotropin-releasing hormone

Identifier: MP:0014592
Synonyms: decreased GnRH neuron count; decreased GnRH-secreting neuron count
Parent terms: is a abnormal gonadotropin-releasing hormone neuron number

Genes whose perturbation gives this phenotype (8):
- Alk (anaplastic lymphoma kinase): Alk<tm1.1Rhp>/Alk<tm1.1Rhp> PMID:25955180
- Chd7 (chromodomain helicase DNA binding protein 7): Chd7<Whi>/Chd7<+> PMID:19809474; Chd7<Gt(S20-7E1)Sor>/Chd7<+> PMID:21596839
- Olfm1 (olfactomedin 1): Olfm1<tm1.1Lex>/Olfm1<tm1.1Lex> PMID:26107991
- Sh2d3c (SH2 domain containing 3C): Sh2d3c<tm1.1Ebp>/Sh2d3c<tm1.1Ebp> PMID:20881139
- Six6 (sine oculis-related homeobox 6): Six6<tm1Rsd>/Six6<tm1Rsd> PMID:21228153
- Trp73 (transformation related protein 73): Trp73<tm1(cre)Agof>/Trp73<tm1(cre)Agof> PMID:19805388
- Vegfa (vascular endothelial growth factor A): Vegfa<tm1Pec>/Vegfa<tm1Pec> PMID:21828096
- Wdr11 (WD repeat domain 11): Wdr11<Gt(Ayu21-KBW205)Imeg>/Wdr11<Gt(Ayu21-KBW205)Imeg> PMID:29263200
